Organism: Homo sapiens
Source: Harmonizome dataset GeneRIF Biological Term Annotations
Set type: biological term
Association: gene-biological term associations from literature-supported statements describing functions of genes
Measurement: association by literature curation

Genes (18):
SGCB, CAPN3, TRIM72, AHNAK, PARVB, SYTL2, MYOM2, RAB27A, OTOF, ANXA2, STX4, CAV3, DYSF, MYOG, HDAC6, CASQ1, ANXA1, MYOF

Set: dysferlin
